Alpha-mannosidosis type 1
Homo sapiens, Enrichr library Rare Diseases AutoRIF Gene Lists

Set type: genes associated with a disease
Resource: https://amp.pharm.mssm.edu/geneshot/

Genes (9):
ACE, C9, FOS, GAL, KIT, LIF, MAN2A1, MAN2A2, MAN2B1
